Organism: Homo sapiens
Source: miEAA, miRTarBase mature

microRNAs (50):
hsa-miR-1237-5p hsa-miR-1268a hsa-miR-1268b hsa-miR-135b-3p hsa-miR-1468-3p hsa-miR-1908-5p hsa-miR-1914-3p hsa-miR-19a-3p hsa-miR-19b-3p hsa-miR-224-3p hsa-miR-2682-5p hsa-miR-3184-5p hsa-miR-34a-5p hsa-miR-34b-5p hsa-miR-34c-5p hsa-miR-423-5p hsa-miR-4278 hsa-miR-4280 hsa-miR-4302 hsa-miR-4488 hsa-miR-449a hsa-miR-449b-5p hsa-miR-449c-5p hsa-miR-4514 hsa-miR-4692
hsa-miR-4697-5p hsa-miR-4698 hsa-miR-4716-3p hsa-miR-4733-3p hsa-miR-5194 hsa-miR-522-3p hsa-miR-548aj-5p hsa-miR-548aw hsa-miR-548f-5p hsa-miR-548g-5p hsa-miR-548x-5p hsa-miR-6089 hsa-miR-648 hsa-miR-6499-3p hsa-miR-663a hsa-miR-665 hsa-miR-6732-5p hsa-miR-6734-5p hsa-miR-6738-5p hsa-miR-6787-5p hsa-miR-6794-5p hsa-miR-6805-5p hsa-miR-6825-5p hsa-miR-7112-5p hsa-miR-766-5p

microRNA set: EVI5L
